GO term: lipid binding
Species: Dictyostelium discoideum
Database: Gene Ontology annotations
Description: Binding to a lipid.
Identifier: GO:0008289
Parent terms: is a binding
Child terms with annotated genes: lipopolysaccharide binding (1); steroid binding (28); fatty acid binding (12); phospholipid binding (101); diacylglycerol binding (3); fatty acid derivative binding (9)
Aspect: molecular function
Evidence codes: IBA biological aspect of ancestor; IDA direct assay; IEA electronic annotation; IMP mutant phenotype

Genes annotated directly (5):
- acpA (subunit of heterodimeric actin capping protein cap32/34): enables, IMP PMID:22657106
- lvsA (BEACH domain-containing protein): enables, IDA PMID:15086784
- DDB_G0280367 (hypothetical protein): enables, IBA
- hatA (actin binding protein): enables, IDA PMID:8780505
- hatB (actin binding protein): enables, IDA PMID:8780505

Genes annotated directly: enables, IEA (24):
- DDB_G0288095 (hypothetical protein)
- osbI (oxysterol binding family protein, member 9)
- DDB_G0285445 (START domain-containing protein)
- DDB_G0278277 (hypothetical protein)
- osbE (oxysterol binding family protein, member 5)
- osbF (oxysterol binding family protein, member 6)
- DDB_G0280895 (START domain-containing protein)
- osbH (oxysterol binding family protein, member 8)
- osbJ (oxysterol binding family protein, member 10)
- DDB_G0270022 (cellular retinaldehyde-binding/triple function domain-containing protein)
- fbxA (F-box-containing protein)
- DDB_G0288097 (hypothetical protein)
- osbC (oxysterol binding family protein, member 3)
- osbD (oxysterol binding family protein, member 4)
- DDB_G0278791 (hypothetical protein)
- DDB_G0274475 (hypothetical protein)
- DDB_G0268028 (hypothetical protein)
- osbL (oxysterol binding family protein, member 12)
- osbG (oxysterol binding family protein, member 7)
- DDB_G0280281 (hypothetical protein)
- DDB_G0271242 (hypothetical protein)
- osbB (oxysterol binding family protein, member 2)
- osbA (oxysterol binding family protein, member 1)
- osbK (oxysterol binding family protein, member 11)

Genes annotated directly: enables, IEA; IBA (7):
coq9, DDB_G0273193, DDB_G0273739, DDB_G0285921, DDB_G0286673, DDB_G0289895, DDB_G0289897

Further genes annotated to more specific terms (140):
atg18, gxcK, pitA, DDB_G0295483, gbpC, cpnF, phg2, DDB_G0282109, DDB_G0282233, DDB_G0293166, DDB_G0269272, nxnB, cpnE, npcA, vilC, acoA, DDB_G0290229, pitB, DDB_G0284997, talA, myoF, DDB_G0290491, DDB_G0282179, vps36, hipA,
pkbA, DDB_G0289979, DDB_G0286459, pitC, epnA, talB, grlL, exoc1, myoB, dymA, rpkA, DDB_G0272200, dagA, wdr45l, DDB_G0285639, cpnB-1, DDB_G0276657, DDB_G0277477, gcdh, cpnB-2, acbd6, DDB_G0272406, DDB_G0276065, xacC, clmA,
DDB_G0280375, DDB_G0282177, DDB_G0271340, myoE, DDB_G0272949, vilD, DDB_G0276245, gnrB, pten, DDB_G0271108, hatC, DDB_G0281675, DDB_G0271308, DDB_G0271806, gnrC, DDB_G0274775, DDB_G0277427, proC, DDB_G0269334, DDB_G0274997, DDB_G0287823, ngap, cpnC, DDB_G0277777, accA,
DDB_G0276221, cpnD, gxcDD, gnrA, DDB_G0272486, myoD, DDB_G0286669, DDB_G0282055, DDB_G0276109, vilB, adcC, DDB_G0276689, PIPkinA, DDB_G0283415, adcA, vilA, DDB_G0270454, lmpA, DDB_G0288371, DDB_G0275287, DDB_G0267918, wasA, DDB_G0293570, DDB_G0289993, DDB_G0281265,
DDB_G0288735, DDB_G0270990, DDB_G0277559, kif1, DDB_G0276005, DDB_G0268246, gpbB, cpnA, DDB_G0282057, ctnC, DDB_G0278295, atg8, DDB_G0272144, DDB_G0280111, DDB_G0289833, DDB_G0282107, pitD, DDB_G0275529, acbA, DDB_G0280921, exoc7, phdA, adcB, DDB_G0288895, DDB_G0286695,
nup62, rtoA, ctxA, sevA, DDB_G0293920, DDB_G0272971, DDB_G0267942, pakB, DDB_G0287185, DDB_G0277419, DDB_G0269546, nxnA, myoC, DDB_G0292622, dgkA
